# ATF3 (activating transcription factor 3)

Organism: Homo sapiens
Source: ChEA3 tissue library, adipose
Content: genes co-expressed with the factor in samples of this tissue

Co-expressed genes (300):
EGR2 NR4A1 PPP1R15A NFKBIZ FOSB RNF122 JUNB FOS SGK1 GEM NR4A2 DUSP1 KLF4 EGR3 YBX3 CSRNP1 BHLHE40 IER2 PLK3 JUN ZFP36 VASP NFKBID CXCL2 DGKG
ARID5A PLEKHA4 CEACAM5 ADAMDEC1 NLRP6 LY75-CD302 CHD4 MYC CCN1 BATF NFKB1 PTPN5 GAL3ST1 RASAL1 NR4A3 EIF1 MROH2B CPSF4L GADD45B MPO MYH9 SOCS3 EGR1 NT5C3AP1 TCN1
LYPD3 SH2D2A MTMR14 PYDC1 RP11-169K16.8 IL12RB2 YWHABP2 TSKS AC002985.3 RPL28 CTD-2026G22.1 TMIGD3 RNF183 SPEM1 WFDC9 C6orf118 STX4 RP3-369A17.6 VWA2 KRT17P5 SMIM5 MCL1 RP5-874C20.8 MAEL CFAP65
ELL GYPA CANX INMT-MINDY4 RBM11 CHURC1-FNTB CFAP61 PRRG2 FCN3 CD177 SLC25A25 ARPC4-TTLL3 P2RY2 AIRE RP11-468E2.4 PMF1-BGLAP ZIM2 APOBEC3H TAC1 LYLDT1 GFRA3 RBAK-RBAKDN DHX40P1 CXCL13 JMJD6
RP11-1365D11.1 SERTAD1 EPX RPS16 KIF5A HSF2BP MACROH2A1 CH507-42P11.8 SYS1-DBNDD2 LMTK1 SLC2A3 ABLIM2 DLGAP3 GABRD PPP1R15B AQP7P3 TNS4 ALDH3A1 C8G CATSPER3 HAUS8 CCDC62 ZSWIM4 MAPKAPK2 ETV7
FOSL2 TBATA RIBC1 DUSP2 PLSCR2 SPRY2 TRPC3 MARK2P8 ZNF331 CCDC9 HBEGF AC002310.11 RASGEF1B DNAJC6 SPI1 TYROBP RP11-762I7.5 AC008074.1 C11orf96 ADAMTSL2 SDCBP SPEF1 ZNF622 SLC37A1 ADM
WNK3 LRRC56 HES1 GRIK5 RFX2 SH2D4B IGLV8-61 RRP12 SCNN1G DNAJB5 PLAUR NAMPT GATA6 NRAP MPP4 MAP3K3 CFAP57 ART5 RAP1A TMEM40 TP53BP2 SLC8A3 PIM1 COP1 EPHA2
SPAG4 CUX1 ZBTB21 NLRP3 ALKAL2 MPP2 CTD-2583A14.10 BAZ1A GMDS MIDN THOC6 TERF2 S100A6 SKOR1 FIP1L1 SOD2 TBC1D1 APOC3 ADGRF2P PPRC1 TTLL4 DBNL EBF4 ARL5B GPRC5A
CH25H AK7 SMARCA4 MIER1 JARID2 BAIAP2 SLC7A8 PLB1 AKAP8 RSPO2 ZMYND15 ITPRIP ADGRB3 PDE1A LAMC3 ILKAP CCDC120 CDKN3 ZSWIM5 RP11-631M6.3 USP11 ATG7 TNNT3 JPH1 RHOA
GRIK3 SLC4A1AP SHF RNF19B IVNS1ABP MTCL3 MAP3K8 NOS3 PHF20 IER3 PRPH WDFY4 ADCY3 LOC102724594 RHOC CFAP20DC CCNP PIWIL4 ABL1 SERPINF2 RPGR PKIG DRP2 PTPRO ADAMTS1
ETF1P2 RELT GAS7 TSPAN1 PPIB TRAF3IP2 MDH1B SNAI1 TGIF1 ALOX15B SPMIP6 LENG1 PCGF2 ARHGEF19 MELTF SWSAP1 CCDC163 TMEM51 THRAP3 CRISPLD2 RMC1 MMP19 AURKC ADGRL3 PADI4
RIMS3 RTN2 EVC2 MARK4 CD83 PNRC1 KDM6B AC074141.1 TLE6 TRA2B ATP11A PELI1 BANF1P1 CD163 S100A9 TLE4 ATP6V0C CBLB IL1RAP PES1 SEMA4C RP11-16E23.4 FXYD6-FXYD2 ITPKC IRF4
